microRNA set: negative regulation of intrinsic apoptotic signaling pathway in response to DNA damage by p53 class mediator
Species: Homo sapiens
Database: miEAA, miRPathDB GO Biological process mature

microRNAs (13):
- hsa-miR-125a-5p
- hsa-miR-125b-5p
- hsa-miR-126-3p
- hsa-miR-145-5p
- hsa-miR-15b-5p
- hsa-miR-199a-5p
- hsa-miR-199b-5p
- hsa-miR-200c-3p
- hsa-miR-204-5p
- hsa-miR-34a-3p
- hsa-miR-451a
- hsa-miR-503-5p
- hsa-miR-708-5p
